Organism: Mus musculus (genes given as human orthologs)
Source: ChEA3, literature ChIP-seq library
Content: genes bound by the factor in one published ChIP-seq study

Putative targets (2722):
AAAS, AACS, AAMP, AARS1, AASDHPPT, AATF, ABCB6, ABCB8, ABCC10, ABCC5, ABCE1, ABCF2, ABHD11, ABHD14A, ABHD14B, ABHD16A, ABHD2, ABHD8, ABL1, ACAD10, ACAD8, ACAD9, ACAP3, ACAT2, ACIN1,
ACO1, ACO2, ACOT8, ACOX3, ACP5, ACSL3, ACSL5, ACTR3, ACTR6, ACVR2B, ACY1, ADA, ADAMTS4, ADAT1, ADAT2, ADCY4, ADH5, ADHFE1, ADIPOR1, ADK, ADORA2B, ADPGK, ADPRS, ADRB3, ADSL,
AEN, AFG2A, AFG3L1P, AFG3L2, AFMID, AGO3, AGPAT1, AGPAT2, AGPAT5, AHCTF1, AHCY, AHI1, AIMP1, AIMP2, AJUBA, AK1, AK2, AKAP12, AKAP8, AKT1S1, ALAD, ALDH18A1, ALDH6A1, ALDH9A1, ALG2,
ALG3, ALG5, ALG8, ALG9, ALKBH2, ALKBH5, ALKBH7, ALMS1, ALYREF, AMD1, AMD1P2, AMH, AMPD2, AMT, ANAPC10, ANAPC11, ANAPC13, ANAPC2, ANGEL2, ANGPTL4, ANGPTL6, ANKMY1, ANKMY2, ANKRA2, ANKRD10,
ANKRD27, ANKRD37, ANKRD49, ANKRD9, ANKS1A, ANLN, ANO6, ANP32A, ANP32B, ANXA7, AP1G2, AP1M1, AP2B1, AP3M1, AP4B1, AP4M1, APBA3, APBB3, APEX1, APOBEC1, APOBR, APOC1, APOM, APPBP2, APRT,
AQR, ARF1, ARF3, ARF6, ARFRP1, ARHGAP1, ARHGAP11A, ARHGAP45, ARHGDIA, ARL10, ARL15, ARL2, ARL6IP1, ARL6IP6, ARMC1, ARMC5, ARMC6, ARMC8, ARMC9, ARPC3, ARPC5L, ARRB2, ARRDC2, ARRDC5, ARSK,
ARV1, ASB15, ASB7, ASCL2, ASF1B, ASH2L, ASIC1, ASNS, ASPM, ASPSCR1, ASRGL1, ASXL2, ATAD1, ATAD2, ATAD3A, ATF1, ATF3, ATF4, ATF7, ATF7IP, ATG16L1, ATG5, ATG7, ATG9A, ATG9B,
ATIC, ATM, ATOX1, ATP13A1, ATP1B1, ATP23, ATP5F1B, ATP5F1C, ATP5F1D, ATP5F1E, ATP5IF1, ATP5MC1, ATP5MC2, ATP5MG, ATP5MK, ATP5PB, ATP5PF, ATP5PO, ATP6V0B, ATP6V0E1, ATP6V1A, ATP6V1D, ATP6V1E1, ATP6V1F, ATPAF2,
ATXN2L, ATXN3, ATXN7L2, AUP1, AURKA, AURKB, AVPI1, AZIN2, B3GALT4, B3GALT6, B3GNT2, B3GNT7, B4GALT3, B4GALT7, B9D1, BABAM2, BACH1, BAG2, BAG5, BAG6, BAIAP2, BANF1, BARD1, BAX, BCAP29,
BCAS2, BCAT1, BCCIP, BCKDHA, BCKDK, BCL11B, BCL2, BCL2L11, BCL2L13, BCL7B, BCLAF1, BCS1L, BET1L, BFAR, BHLHE41, BICD2, BID, BIRC2, BIRC6, BIVM, BLM, BLOC1S1, BLOC1S6, BLVRA, BLZF1,
BMP8B, BMPR2, BMS1, BNIP1, BOK, BOLA1, BOLA2, BOP1, BRAP, BRCA2, BRD8, BRI3BP, BRIP1, BRIX1, BRSK1, BSCL2, BST2, BTBD9, BTK, BUB1B, BUD23, BYSL, BZW2, C1QBP, C2CD2L,
CACNB1, CAD, CALCOCO1, CALM3, CALR, CALR3, CAMK1D, CAMK2G, CAMLG, CANX, CAPN10, CAPNS1, CAPRIN1, CARF, CASP2, CASP9, CAVIN1, CBARP, CBR1, CBR3, CBX3, CBX5, CBX7, CC2D1B, CCDC116,
CCDC12, CCDC125, CCDC126, CCDC18, CCDC28A, CCDC32, CCDC40, CCDC57, CCDC59, CCDC85B, CCDC86, CCDC87, CCNB1, CCND1, CCNE2, CCNF, CCNG1, CCNI, CCNK, CCNL1, CCNL2, CCNT1, CCNT2, CCS, CCT2,
CCT3, CCT4, CCT5, CCT6A, CCT7, CCT8, CD151, CD164, CD320, CD37, CD52, CD68, CD81, CDADC1, CDC20, CDC23, CDC42BPB, CDC42SE1, CDC5L, CDCA3, CDCA5, CDCA7, CDCA8, CDH1, CDK10,
CDK11B, CDK20, CDK4, CDK5RAP1, CDK5RAP2, CDK5RAP3, CDK6, CDK7, CDK8, CDK9, CDKL3, CDKN2D, CDNF, CDS2, CDT1, CDV3, CEBPZ, CELF1, CELSR3, CENPL, CENPM, CENPO, CENPP, CENPQ, CENPT,
CENPU, CEP57, CEP68, CEP70, CEP78, CEP95, CETN3, CFDP1, CFI, CFL1, CHCHD1, CHCHD3, CHCHD4, CHCHD5, CHD1L, CHD9, CHEK1, CHEK2, CHERP, CHML, CHMP1B, CHRAC1, CHRM4, CIC, CIDEC,
CILK1, CISD1, CISH, CITED2, CIZ1, CKAP2, CKAP2L, CKB, CKS1B, CKS2, CLCN2, CLCN3, CLDN6, CLK4, CLN3, CLN8, CLNS1A, CLPB, CLPP, CLSTN1, CLTC, CNBP, CNIH3, CNIH4, CNOT10,
CNOT3, CNOT4, CNOT8, CNOT9, CNPY3, CNTROB, COA4, COG4, COG8, COIL, COLGALT1, COMMD10, COMTD1, COPE, COPG1, COPS2, COPS5, COPS6, COPS7A, COPS7B, COPS8, COQ4, COQ5, COQ8A, COQ8B,
COX10, COX18, COX5A, COX5B, COX7B, COX7C, COX8A, CPSF1, CPSF3, CPT1C, CRAT, CREB1, CRKL, CRLS1, CRTAP, CRTC1, CSDE1, CSE1L, CSNK1G2, CSNK2A1, CSNK2B, CSTF1, CSTF3, CTBP2, CTDNEP1,
CTDP1, CTNNA3, CTNNBL1, CTPS1, CTRL, CTSA, CTSD, CTU1, CTXN1, CUL4A, CUL7, CUX2, CXCL12, CXCR4, CYB561A3, CYB561D2, CYB5B, CYB5D2, CYC1, CYCS, CYGB, CYP20A1, CYP27B1, DALRD3, DAPK3,
DARS2, DAZAP1, DBF4, DBI, DBR1, DBT, DCAF11, DCAF12, DCAF13, DCK, DCLRE1B, DCPS, DCTD, DCTN6, DDAH1, DDB1, DDIT3, DDOST, DDX17, DDX18, DDX19A, DDX19B, DDX20, DDX21, DDX24,
DDX25, DDX28, DDX31, DDX39A, DDX41, DDX49, DDX5, DDX50, DDX51, DDX54, DDX55, DDX56, DEAF1, DECR2, DEDD2, DEF6, DEF8, DEGS1, DENR, DEPTOR, DERL2, DFFB, DGAT2, DGKE, DHCR24,
DHFR, DHODH, DHPS, DHRS7B, DHX33, DHX35, DHX37, DHX9, DIDO1, DIMT1, DIXDC1, DLC1, DLG1, DLST, DLX4, DNAAF19, DNAJB1, DNAJB12, DNAJB4, DNAJB6, DNAJB9, DNAJC1, DNAJC16, DNAJC2, DNAJC30,
DNAJC5, DNAJC8, DNPEP, DOCK1, DOCK4, DOHH, DOK2, DOK4, DOLK, DPAGT1, DPH1, DPH2, DPH3, DPH5, DPH6, DPH7, DPM1, DPM2, DPP7, DPYSL5, DQX1, DRC5, DRC9, DRD4, DRG2,
DSE, DST, DSTN, DTL, DTWD1, DTYMK, DUS2, DUS3L, DUS4L, DUSP12, DUSP18, DUSP6, DUT, DVL1, DYM, DYNC2I2, DYNLRB2, DYRK3, E2F3, E2F4, E2F7, E2F8, EAF1, EBNA1BP2, ECD,
ECI1, ECSIT, EDA2R, EDC4, EED, EEF1B2, EEF1D, EEF1E1, EEF1G, EEF2, EEF2K, EFTUD2, EGLN2, EHD1, EHD4, EHMT2, EID1, EIF1, EIF2A, EIF2AK1, EIF2B2, EIF2B5, EIF2S1, EIF2S2, EIF3A,
EIF3B, EIF3D, EIF3E, EIF3K, EIF3L, EIF4A1, EIF4A2, EIF4B, EIF4E2, EIF4EBP1, EIF4ENIF1, EIF5, EIF5A, EIF5B, ELAC2, ELAVL2, ELAVL3, ELK4, ELL, ELMO3, ELMOD3, ELOVL4, ELP1, ELP2, EMB,
EME1, EMG1, EMILIN1, EMP3, ENDOG, ENO1, ENO3, ENTPD6, ENY2, EPC1, EPM2AIP1, EPRS1, ERCC1, ERCC3, ERCC8, ERGIC2, ERH, ERI1, ERLIN1, ERP29, ERP44, ESPL1, ESPN, ESRP2, ETF1,
ETNK2, ETV2, EVC, EVC2, EWSR1, EXO1, EXOC3L1, EXOC8, EXOSC1, EXOSC2, EXOSC3, EXOSC4, EXOSC5, EXOSC6, EXOSC8, EXTL2, EZH2, EZR, FABP5, FADS6, FAF2, FAHD1, FAHD2A, FAM120C, FARSA,
FARSB, FASN, FASTKD1, FASTKD2, FASTKD3, FASTKD4, FASTKD5, FAU, FBF1, FBL, FBP2, FBXL19, FBXL6, FBXL8, FBXL9P, FBXO22, FBXO27, FBXO31, FBXO5, FBXO7, FBXO8, FBXO9, FBXW11, FBXW2, FCHSD1,
FEM1A, FEM1C, FEN1, FGF8, FIBP, FIP1L1, FIZ1, FJX1, FKBP11, FKBP8, FKTN, FLAD1, FLCN, FLNB, FN1, FNBP4, FNTB, FOXN2, FOXO3, FOXRED1, FOXRED2, FPGS, FRAT2, FRS3, FTO,
FTSJ1, FTSJ3, FUBP1, FUBP3, FUS, FUT4, FYRD1, FZD2, FZD5, FZD7, FZD8, FZR1, G3BP1, G6PC3, GAA, GABARAPL2, GABPA, GABPB2, GAD2, GAL3ST4, GALK1, GALK2, GALNT4, GAMT, GANAB,
GAPDH, GAR1, GARS1, GART, GATAD2A, GATB, GATD1, GCK, GCLC, GCOM1, GCSH, GDAP2, GDF3, GDF9, GDI2, GEMIN2, GEMIN4, GEMIN5, GEMIN6, GFM2, GGA2, GIMAP5, GJA1, GJB4, GJB5,
GJC1, GLA, GLB1, GLDC, GLRX5, GLS2, GLUL, GMFB, GMFG, GMNN, GMPR2, GMPS, GNA13, GNAS, GNAT2, GNB1L, GNB5, GNG3, GNG7, GNL2, GNL3, GNL3L, GNPAT, GOLGA7, GOT1,
GOT2, GP1BB, GP5, GPAA1, GPANK1, GPATCH2, GPATCH4, GPBP1L1, GPC2, GPC3, GPD1L, GPD2, GPKOW, GPN1, GPN3, GPR135, GPR139, GPR150, GPR176, GPR26, GPR84, GPRC5C, GPS2, GPSM3, GPX1,
GRB7, GRIK5, GRIN1, GRK4, GRPEL1, GRPEL2, GRWD1, GSPT1, GSTA4, GSTCD, GSTM1, GSTO1, GSTP1, GSTT2, GSTZ1, GTF2E1, GTF2F2, GTF2H1, GTF2H5, GTF2IRD2, GTF3A, GTF3C2, GTF3C4, GTPBP10, GTPBP2,
GTPBP3, GTPBP4, GTSE1, GUF1, GUK1, GYS1, H2AJ, H2AX, H2BC13, H2BC14, H2BP2, H3-3B, H4C14, H4C16, HACD2, HAGH, HARS2, HAUS2, HBS1L, HCFC1, HCFC1R1, HCST, HDAC10, HDAC2, HDAC3,
HDGF, HDHD2, HDLBP, HEATR3, HEMK1, HEMK2, HERPUD1, HES2, HEXD, HEXIM1, HHEX, HIBADH, HIF3A, HIGD2A, HINFP, HINT1, HINT3, HIPK3, HIRA, HIRIP3, HK2, HMGA1, HMMR, HMOX1, HNRNPA1,
HNRNPA2B1, HNRNPA3, HNRNPAB, HNRNPC, HNRNPH1, HNRNPH2, HNRNPK, HNRNPL, HNRNPLL, HNRNPM, HNRNPR, HNRNPUL1, HOMEZ, HOOK2, HORMAD1, HORMAD2, HPDL, HPS3, HPS5, HS2ST1, HS3ST3B1, HSD17B10, HSD17B12, HSD17B7, HSD17B8,
HSF1, HSF4, HSP90AA1, HSP90AB1, HSP90B1, HSPA14, HSPA1A, HSPA1B, HSPA1L, HSPA4, HSPD1, HSPE1, HTR5BP, HTRA2, HUWE1, HYAL1, HYAL2, HYOU1, IARS1, ICAM1, ICAM5, ID2, ID3, IDH1, IDH3B,
IDH3G, IER2, IER5L, IFI30, IFI35, IFIT2, IFITM2, IFITM5, IFRD1, IFRD2, IFT140, IFT20, IFT27, IFT38, IFT80, IGBP1, IGF2BP1, IGSF8, IGSF9, IL10, IL23A, IL9R, ILF3, ILK, ILKAP,
IMP3, IMP4, IMPACT, IMPDH1, IMPDH2, INCENP, ING5, INHA, INO80, INO80E, INSM1, INTS10, INTS12, INTS3, INTS4, INTS5, INTS7, INVS, IP6K1, IPMK, IPO11, IPO13, IPO7, IPO9, IPPK,
IQCC, IQCE, IRAG2, IRAK1BP1, IRAK3, IRF9, ISCA1, ISYNA1, ITGA6, ITGB1BP1, ITGB3BP, ITPA, ITPK1, ITPKC, IWS1, JADE2, JAG2, JAGN1, JAM3, JMJD4, JMJD6, JTB, JUNB, KARS1, KAT14,
KAT2A, KAT5, KAT7, KBTBD3, KBTBD7, KCNAB2, KCNAB3, KCNJ14, KCNK1, KCNK5, KCNK6, KCNN2, KCNQ5, KCNU1, KCTD11, KCTD13, KCTD5, KCTD6, KCTD9, KDM5B, KDM8, KDSR, KHDRBS1, KIF11, KIF15,
KIF18A, KIF20A, KIF22, KIF2C, KIF9, KIFC1, KIN, KIT, KLC4, KLF13, KLF16, KLF5, KLF7, KLF9, KLHDC4, KLHL12, KLHL18, KLHL20, KLHL21, KMO, KMT2B, KMT5A, KMT5B, KPNA1, KPNA2,
KPNB1, KPTN, KRR1, KRTCAP2, KYAT1, KYAT3, L3MBTL2, LACTB2, LAMTOR2, LAPTM4A, LAS1L, LBR, LDB1, LDHA, LDLR, LEAP2, LENG1, LEPROTL1, LGR6, LIAS, LIFR, LIG1, LIG3, LIG4, LIN28A,
LIPE, LMAN2, LMBR1, LMBRD2, LMF2, LMLN, LNPEP, LNX2, LRCH4, LRP4, LRP8, LRRC20, LRRC24, LRRC25, LRRC40, LRRC57, LRRC59, LRSAM1, LSG1, LSM14A, LSM2, LSM4, LSM7, LSS, LTC4S,
LTV1, LUC7L, LY6E, LY6G5B, LYPLAL1, LYRM7, MAD1L1, MAD2L1BP, MAF1, MAFK, MAGOH, MAK16, MAN1B1, MAN2B1, MAN2C1, MANBA, MANF, MAOA, MAP1LC3B, MAP2K3, MAP2K5, MAP2K6, MAP3K11, MAP3K12, MAP3K6,
MAP3K7, MAP4K1, MAP4K2, MAPDA, MAPK1, MAPK6, MAPK8IP3, MAPKAPK3, MAPRE2, MARS1, MARS2, MASTL, MAT2A, MAT2B, MATR3, MAX, MBOAT7, MBTPS1, MCCC2, MCEE, MCF2L, MCL1, MCM3, MCM4, MCM5,
MCM6, MCM7, MCM8, MCPH1, MDH1B, MEA1, MECR, MED11, MED17, MED18, MED19, MED20, MED22, MED25, MED31, MED7, MEN1, MEPCE, MESD, MEST, METAP2, METTL1, METTL15, METTL4, METTL6,
METTL9, MEX3C, MFSD2A, MGA, MGAT2, MGRN1, MIB2, MID1IP1, MIDN, MIEF1, MIF, MINK1, MIPEP, MIS12, MITD1, MIX23, MIXL1, MKKS, MKRN1, MLC1, MLH1, MLLT1, MLLT10, MLLT11, MLLT6,
MLXIP, MMAA, MMAB, MMACHC, MMUT, MNS1, MNT, MON1B, MORC3, MORF4L1, MORF4L2, MOS, MOSPD3, MOV10L1, MPDU1, MPG, MPHOSPH10, MPZL2, MRE11, MRM1, MRM3, MRPL1, MRPL12, MRPL13, MRPL15,
MRPL17, MRPL18, MRPL2, MRPL20, MRPL22, MRPL23, MRPL27, MRPL28, MRPL3, MRPL30, MRPL32, MRPL34, MRPL36, MRPL37, MRPL38, MRPL39, MRPL4, MRPL40, MRPL41, MRPL43, MRPL45, MRPL47, MRPL49, MRPL50, MRPL51,
MRPL54, MRPL57, MRPL58, MRPS12, MRPS15, MRPS18A, MRPS18B, MRPS25, MRPS27, MRPS28, MRPS30, MRPS31, MRPS34, MRPS35, MRPS5, MRPS9, MRRF, MS4A10, MSH3, MSH4, MSTO1, MT1A, MT2A, MTA2, MTBP,
MTDH, MTERF1, MTFMT, MTG1, MTHFD1, MTHFD2, MTIF2, MTMR4, MTO1, MTOR, MTRR, MTUS1, MUS81, MUTYH, MVD, MVK, MXD3, MXD4, MXRA8, MYBBP1A, MYBL2, MYCL, MYG1, MYH10, MYL7,
MYO10, MYO1C, MYO1G, MYO5A, NAA10, NAA38, NAA50, NABP2, NACA, NADK, NAGA, NAGLU, NANP, NAP1L1, NARS1, NARS2, NASP, NAT10, NBN, NCAM1, NCAPD2, NCAPH2, NCBP2, NCK1, NCLN,
NCOA4, NCOR1, NDC1, NDOR1, NDUFA1, NDUFA10, NDUFA13, NDUFA5, NDUFA6, NDUFB11, NDUFB2, NDUFB5, NDUFB6, NDUFS1, NDUFS2, NDUFS5, NDUFS6, NDUFS8, NDUFV2, NEDD4, NEDD8, NEFH, NEK2, NEK4, NEK6,
NEK7, NEK8, NELFA, NEURL1, NFATC4, NFE2L1, NFE2L2, NFKBIZ, NFS1, NFX1, NFYA, NFYC, NGRN, NHEJ1, NHLRC1, NHP2, NIBAN1, NID2, NIF3L1, NIFK, NIP7, NIPSNAP1, NIT1, NIT2, NKIRAS1,
NLE1, NMD3, NME1, NME2, NME3, NME4, NME6, NME7, NMNAT3, NMRAL1, NOB1, NOC3L, NOC4L, NOL10, NOL11, NOL12, NOL6, NOL7, NOL9, NOLC1, NONO, NOP10, NOP2, NOP53, NOP56,
NOTCH1, NPHP1, NPHP4, NPM1, NPM3, NPRL2, NPTX2, NR1D1, NR1D2, NR3C1, NR6A1, NRAS, NRM, NRROS, NRTN, NRXN2, NSFL1C, NSMAF, NSUN2, NT5C, NT5C3A, NTN1, NTRK2, NTSR2, NUB1,
NUBP1, NUBP2, NUCKS1, NUCLEOLIN, NUDCD1, NUDCD2, NUDCD3, NUDT19, NUDT21, NUDT5, NUDT6, NUDT8, NUDT9, NUF2, NUFIP1, NUP107, NUP133, NUP155, NUP188, NUP35, NUP42, NUP43, NUP50, NUP54, NUP58,
NUP85, NUP88, NUP93, NUPR1, NUSAP1, NUTF2, NUTM1, NVL, NXNL1, NXPH1, OCEL1, OCIAD1, ODC1, OGDH, OGFOD1, OGT, OIP5, OLFML2A, OPN3, ORAI2, ORC1, ORC5, ORC6, OSBPL1A, OSGEP,
OSR2, OTUB1, OXNAD1, P3H3, P4HB, PA2G4, PABPC1, PABPN1, PAFAH1B3, PAICS, PAK1IP1, PAN2, PAOX, PAQR9, PARG, PARK7, PARN, PARP1, PARP14, PARP2, PARP3, PASK, PATZ1, PAWR, PAX5,
PAXIP1, PBX2, PBX3, PBXIP1, PCBP1, PCBP4, PCDHB17P, PCDHB18P, PCDHGA10, PCDHGA11, PCDHGA12, PCDHGA4, PCDHGA5, PCDHGA8, PCDHGA9, PCDHGB1, PCDHGB2, PCDHGB4, PCDHGB5, PCDHGB6, PCDHGB7, PCGF2, PCGF6, PCID2, PCMT1,
PCNA, PCNP, PCNX3, PCYT1A, PCYT2, PDCD11, PDCD2L, PDCD6, PDE4A, PDE6D, PDE6G, PDIA4, PDIA5, PDK1, PDRG1, PDSS1, PDXK, PDXP, PDZD4, PEBP1, PEF1, PELP1, PER2, PES1, PEX1,
PEX11B, PEX12, PEX3, PFDN2, PFDN6, PFKFB3, PFKL, PFKP, PFN1, PFN4, PGAM1, PGK1, PGLS, PGM2, PHB1, PHB2, PHF5A, PHF7, PHKG2, PHLDA2, PHLDA3, PHOSPHO1, PHOX2B, PHPT1, PICK1,
PIDD1, PIGB, PIGL, PIGM, PIGO, PIGQ, PIGW, PIK3CB, PIK3R2, PIKFYVE, PIM1, PIP4K2B, PIP4P1, PIP5K1B, PIP5KL1, PISD, PITPNB, PITRM1, PKD1L3, PKDREJ, PKM, PLA2G15, PLA2G6, PLCB3, PLCXD1,
PLEC, PLEKHA4, PLEKHJ1, PLOD3, PLPBP, PLPP6, PLTP, PLXDC1, PMF1, PMM1, PMM2, PMS2, PNKD, PNKP, PNN, PNPLA2, PNPLA7, PNPO, PNPT1, POFUT3, POGLUT2, POLA1, POLA2, POLD2, POLE3,
POLG2, POLH, POLI, POLR1A, POLR1D, POLR1E, POLR1F, POLR1G, POLR2B, POLR2F, POLR2H, POLR2I, POLR2J, POLR3B, POLR3D, POLR3E, POLR3H, POMT1, POMT2, POP1, POP4, POU2F1, PPA1, PPAN, PPARGC1B,
PPCS, PPIA, PPIB, PPID, PPIF, PPIL1, PPIL2, PPIL3, PPM1A, PPM1D, PPM1L, PPP1R10, PPP1R13L, PPP1R14A, PPP1R14B, PPP1R15B, PPP1R3B, PPP1R7, PPP2R1A, PPP2R5B, PPP4R3B, PPP5C, PRC1, PRCC, PRDM4,
PRDM5, PRDX1, PRDX2, PRDX3, PRDX5, PRDX6, PREPL, PRKAB1, PRKAG2, PRKAG3, PRKAR2A, PRKCD, PRKDC, PRKRIP1, PRLHR, PRMT1, PRMT5, PRMT6, PRMT7, PRODH, PRPF19, PRPF31, PRPF38A, PRPF38B, PRPF40A,
PRPF6, PRPF8, PRPS1, PRR11, PRR3, PRRG4, PRSS8, PSAT1, PSEN1, PSMA2, PSMA3, PSMA5, PSMA6, PSMA7, PSMB1, PSMB10, PSMB2, PSMB3, PSMB4, PSMC2, PSMC3, PSMC5, PSMD13, PSMD3, PSMD5,
PSMD7, PSME3, PSMG1, PSMG2, PSPC1, PSPH, PSRC1, PTBP1, PTCD2, PTCD3, PTCH2, PTDSS2, PTEN, PTGES2, PTGES3, PTMA, PTP4A1, PTPA, PTPN14, PTPN3, PTPRU, PTRH2, PTS, PUS1, PUS3,
PWP1, PWP2, PYCR1, PYCR2, QARS, QDPR, QPCTL, QSOX2, QTRT2, R3HDM1, RAB11A, RAB14, RAB18, RAB23, RAB24, RAB25, RAB27A, RAB29, RAB2B, RAB30, RAB34, RAB3A, RAB3D, RAB8A, RABEPK,
RABGGTA, RABGGTB, RABIF, RABL3, RAC3, RACK1, RAD1, RAD18, RAD23A, RAD23B, RAD50, RAD51AP1, RAD51C, RAD52, RAD54L, RAD9A, RAD9B, RAE1, RAF1, RAI1, RAN, RANBP1, RANBP2, RANGAP1, RAP2A,
RAP2B, RARG, RASAL2, RASEF, RASGEF1B, RASIP1, RASL11B, RASSF3, RAVER1, RBAK, RBBP4, RBBP5, RBCK1, RBKS, RBM10, RBM12B, RBM14, RBM18, RBM3, RBM34, RBM38, RBM39, RBM4, RBM4B, RBM7,
RBM8A, RBP7, RCAN1, RCBTB1, RCC1, RCC1L, RCC2, RCCD1, RCE1, RCL1, RDH10, RDH11, RDH5, RDM1, RECQL4, REEP6, RELA, REPIN1, RETSAT, REV1, REXO2, REXO4, RFESD, RFWD3, RGL1,
RGS14, RGS19, RGS20, RGS9BP, RHBDD3, RHBDF1, RHBDF2, RHEB, RHEBL1, RHOA, RHOB, RHOF, RHOT1, RIBC1, RIC8B, RIDA, RIN1, RING1, RIOK2, RIOX2, RIPK3, RLBP1, RMI1, RMND5A, RMND5B,
RNASEH1, RNASEH2A, RND2, RNF10, RNF13, RNF139, RNF151, RNF167, RNF2, RNF25, RNF32, RNF4, RNF40, RNF41, RNF5, RNF6, RNF7, RNH1, RNMT, RNPEP, RNPEPL1, RNPS1, RO60, RPA1, RPA2,
RPAIN, RPF2, RPGRIP1, RPL10, RPL10A, RPL11, RPL12, RPL13, RPL13A, RPL14, RPL15, RPL17, RPL18, RPL18A, RPL19, RPL21, RPL22, RPL22L1, RPL23, RPL23A, RPL24, RPL26, RPL27, RPL27A, RPL28,
RPL29, RPL3, RPL30, RPL31, RPL32, RPL35, RPL35A, RPL36, RPL36A, RPL36AL, RPL37, RPL37A, RPL38, RPL39, RPL4, RPL41, RPL5, RPL6, RPL7, RPL7A, RPL8, RPL9, RPLP1, RPLP2, RPN2,
RPP14, RPP25, RPP30, RPP38, RPP40, RPS10, RPS11, RPS12, RPS13, RPS14, RPS15, RPS15A, RPS17, RPS18, RPS19, RPS2, RPS20, RPS21, RPS23, RPS24, RPS25, RPS26, RPS27A, RPS27L, RPS29,
RPS3, RPS3A, RPS4X, RPS5, RPS6, RPS6KA1, RPS6KB1, RPS7, RPS8, RPS9, RPUSD2, RPUSD4, RRM1, RRM2, RRN3, RRP9, RRS1, RSAD1, RSL1D1, RSU1, RTCA, RTEL1, RTN4IP1, RTN4RL1, RUFY1,
RUVBL1, RUVBL2, RWDD1, RXRB, RYBP, S100A13, S100PBP, SAC3D1, SAMD10, SAMD4B, SAP18, SARAF, SARS2, SASS6, SATB2, SBDS, SCAMP4, SCFD2, SCO1, SCRT1, SDAD1, SDC1, SDCCAG8, SDF2L1, SDF4,
SDHD, SEC13, SEC22C, SEC23A, SEC23IP, SEC61A1, SEC61B, SEC61G, SECISBP2, SEH1L, SELENOK, SENP2, SENP3, SENP5, SEPHS2, SERAC1, SERBP1, SERINC1, SERTAD2, SESN2, SET, SETD3, SETD4, SETD5, SETDB1,
SF3A1, SF3A2, SF3B3, SF3B5, SFPQ, SFRP4, SFXN1, SGF29, SGO2, SGSM2, SGTA, SH2B1, SHARPIN, SHC1, SHMT1, SHMT2, SHQ1, SIGMAR1, SIL1, SIN3A, SINHCAF, SIRT3, SIRT5, SIVA1, SIX5,
SKP2, SLBP, SLC12A6, SLC12A7, SLC12A8, SLC12A9, SLC13A5, SLC16A1, SLC16A13, SLC18A3, SLC19A1, SLC19A2, SLC20A1, SLC20A2, SLC23A2, SLC25A1, SLC25A10, SLC25A11, SLC25A22, SLC25A25, SLC25A28, SLC25A29, SLC25A3, SLC25A32, SLC25A36,
SLC25A37, SLC25A39, SLC25A40, SLC25A5, SLC26A2, SLC27A1, SLC29A1, SLC29A2, SLC2A3, SLC30A1, SLC30A7, SLC33A1, SLC35A4, SLC35B1, SLC35E3, SLC35E4, SLC35F2, SLC35F5, SLC35H1, SLC38A4, SLC39A10, SLC39A13, SLC39A3, SLC39A6, SLC3A2,
SLC43A2, SLC44A4, SLC50A1, SLC52A1, SLC5A5, SLC5A6, SLC6A15, SLC6A9, SLC7A5, SLC7A6, SLC7A6OS, SLC9A8, SLIT2, SLTM, SLX1B, SLX4, SMARCB1, SMC1A, SMC4, SMCR8, SMG5, SMG7, SMN1, SMPDL3B, SMTNL1,
SMYD3, SMYD4, SMYD5, SNAI3, SNAP23, SNAPC1, SNAPC2, SNAPC4, SNAPC5, SNAPIN, SNCG, SNRNP200, SNRNP70, SNRPA, SNRPA1, SNRPC, SNRPD1, SNRPD2, SNRPD3, SNRPG, SNU13, SNX11, SNX12, SNX18, SNX4,
SNX5, SNX8, SOCS2, SOCS4, SOD1, SOD2, SON, SOS1, SOX12, SOX17, SP1, SP2, SPATA17, SPATS2, SPC24, SPG21, SPHK2, SPINT2, SPRED1, SPRY1, SPSB3, SRD5A1, SRD5A3, SREBF1, SREBF2,
SRFBP1, SRM, SRP19, SRP54, SRPK1, SRPRA, SRRM1, SRRM2, SRSF1, SRSF2, SRSF5, SRSF6, SRSF7, SS18, SS18L1, SSBP4, SSNA1, SSR4, SSU72, ST13, ST3GAL4, ST8SIA1, STAG3, STAM2, STARD4,
STARD7, STAT1, STAT3, STC2, STK16, STK25, STK31, STK36, STK40, STMN1, STMN3, STOML2, STRAP, STT3A, STT3B, STUB1, STX12, STX5, SUGP1, SUGP2, SULT4A1, SUMF1, SUMO2, SUPV3L1, SURF1,
SURF2, SURF6, SUV39H2, SUZ12, SYCE2, SYF2, SYNGR3, SYNM, SYPL1, TAC4, TACC2, TACC3, TACR2, TAF11, TAF12, TAF15, TAF1C, TAF1D, TAF6, TAF8, TAGLN2, TALDO1, TARBP2, TARDBP, TARS1,
TARS2, TAS1R1, TASP1, TBC1D1, TBC1D13, TBC1D16, TBC1D17, TBC1D2, TBC1D7, TBCB, TBKBP1, TBL1X, TBL2, TBL3, TBP, TBXA2R, TCAM1P, TCEA1, TCEA3, TCERG1, TCF15, TCIRG1, TCL1A, TCOF1, TCP1,
TCP11L2, TCTA, TDH, TDP1, TECR, TELO2, TENT2, TENT4A, TERF2IP, TERT, TESK1, TESMIN, TEX22, TEX264, TFB1M, TFB2M, TFDP1, TFPT, TFRC, TGFB2, TGFBRAP1, TGIF2, THAP11, THAP7, THOC1,
THOC6, THOP1, THRA, THRAP3, THTPA, THUMPD1, THUMPD3, THYN1, TIAL1, TIGD5, TIMM10, TIMM13, TIMM17A, TIMM22, TIMM23, TIMM44, TIMM50, TIMM8B, TIMM9, TINF2, TIPRL, TK1, TK2, TKFC, TKT,
TLE1, TLE6, TLNRD1, TM9SF4, TMBIM4, TMC6, TMC8, TMCO1, TMED1, TMED3, TMED5, TMED9, TMEFF1, TMEM109, TMEM11, TMEM129, TMEM131, TMEM138, TMEM147, TMEM14C, TMEM167A, TMEM168, TMEM208, TMEM33, TMEM38A,
TMEM39A, TMEM41A, TMEM41B, TMEM43, TMEM44, TMEM67, TMEM69, TMEM70, TMEM79, TMEM80, TMEM88, TMEM97, TMX2, TNFAIP1, TNFRSF19, TNFRSF21, TNIP2, TNPO1, TNPO2, TNPO3, TOE1, TOM1L1, TOMM20, TOMM40, TOMM7,
TOMM70, TOP1, TOP2A, TOP3A, TOPORS, TP53, TPD52L2, TPP2, TPR, TPRKB, TPX2, TRA2A, TRA2B, TRADD, TRAF4, TRAF7, TRAP1, TRAPPC1, TRAPPC4, TRAPPC5, TRAPPC6B, TRIB3, TRIM23, TRIM25, TRIM27,
TRIM35, TRIM39, TRIM46, TRIM59, TRIM65, TRIM8, TRIP13, TRIT1, TRMT10A, TRMT10C, TRMT2A, TRMT5, TRPC4AP, TRUB1, TRUB2, TSC22D4, TSEN34, TSG101, TSGA10, TSLIG1, TSNAX, TSPAN4, TSR1, TSR2, TSSK6,
TST, TTC27, TTC32, TTF2, TTLL12, TTYH2, TUBA3C, TUBA4B, TUBB4B, TUBD1, TUBGCP2, TUBGCP3, TUFM, TUT1, TWNK, TXLNA, TXN2, TXNDC9, TXNL1, TXNL4A, TYW1, UAP1L1, UBA52, UBAC2, UBAP2,
UBAP2L, UBB, UBE2B, UBE2C, UBE2F, UBE2G1, UBE2G2, UBE2I, UBE2L3, UBE2Q1, UBE2T, UBE2V1, UBE3A, UBE3C, UBIAD1, UBL7, UBLCP1, UBN1, UBOX5, UBQLN1, UBQLN4, UBXN11, UBXN4, UBXN8, UCHL3,
UCHL5, UCK2, UHRF1, UHRF2, UMPS, UNC45B, UNC50, UNG, UNK, UQCRC1, UQCRQ, UROS, USP1, USP14, USP16, USP48, USP5, USP53, USPL1, UTF1, UTP11, UTP14A, UTP15, UTP18, UTP4,
UTP6, UTY, UXS1, VAC14, VAMP1, VAPA, VARS2, VAT1, VAV2, VDAC1, VKORC1, VMA22, VMP1, VPS11, VPS16, VPS26C, VPS29, VPS35, VPS36, VPS52, VPS72, VRK3, VTI1A, WAPL, WARS2,
WASF3, WASHC3, WBP11, WDFY1, WDFY2, WDHD1, WDR12, WDR18, WDR3, WDR31, WDR36, WDR37, WDR4, WDR41, WDR45B, WDR46, WDR55, WDR74, WDR75, WDR77, WEE1, WIPI2, WRAP53, WWOX, XKR8,
XPNPEP1, XPNPEP3, XPO1, XPO4, XPO5, XPO6, XPO7, XRCC1, XRCC4, XRCC5, XRCC6, XRN2, YAP1, YARS1, YARS2, YBX1, YBX3, YIF1B, YIPF2, YIPF3, YJU2B, YKT6, YME1L1, YRDC, YWHAE,
YWHAG, YY1, ZBED4, ZBTB37, ZBTB40, ZBTB43, ZBTB44, ZBTB5, ZC3H10, ZC3H12A, ZC3H3, ZC3H7A, ZC3H8, ZC3HAV1, ZCCHC7, ZCWPW1, ZDHHC1, ZDHHC12, ZDHHC16, ZDHHC3, ZDHHC6, ZER1, ZFHX2, ZFP1, ZFP2,
ZFP3, ZFP36L2, ZFP41, ZFYVE16, ZGPAT, ZMAT3, ZMAT5, ZMPSTE24, ZMYM6, ZMYND10, ZMYND12, ZMYND15, ZMYND19, ZNF106, ZNF148, ZNHIT1, ZNHIT2, ZNRD2, ZPBP, ZRANB2, ZSWIM3, ZWILCH

Experiment (factor, PMID, method, cell type, species): MYC 18358816 CHIPCHIP MESC MOUSE
